Gene list: regulation of presynapse assembly
Species: Homo sapiens
Database: Harmonizome dataset GO Biological Process Annotations 2023
Link: http://amigo.geneontology.org/amigo/term/GO_1905606
Set type: biological process
Association: gene-biological process associations from curated gene annotations
Measurement: association by literature curation

Genes (17):
- APP (amyloid beta precursor protein)
- EIF4G1 (eukaryotic translation initiation factor 4 gamma 1)
- GPC4 (glypican 4)
- IL1RAPL1 (interleukin 1 receptor accessory protein like 1)
- IL1RAPL2 (interleukin 1 receptor accessory protein like 2)
- LRFN4 (leucine rich repeat and fibronectin type III domain containing 4)
- LRFN5 (leucine rich repeat and fibronectin type III domain containing 5)
- LRRC4B (leucine rich repeat containing 4B)
- LRRTM3 (leucine rich repeat transmembrane neuronal 3)
- MDGA1 (MAM domain containing glycosylphosphatidylinositol anchor 1)
- SLITRK1 (SLIT and NTRK like family member 1)
- SLITRK2 (SLIT and NTRK like family member 2)
- SLITRK3 (SLIT and NTRK like family member 3)
- SNCA (synuclein alpha)
- VPS35 (VPS35 retromer complex component)
- WNT3A (Wnt family member 3A)
- WNT7A (Wnt family member 7A)
